# positive regulation of spindle checkpoint

Organism: Homo sapiens
Source: Harmonizome dataset GO Biological Process Annotations 2023
Set type: biological process
Association: gene-biological process associations from curated gene annotations
Measurement: association by literature curation

Any process that increases the rate, frequency, or extent of the spindle checkpoint, a cell cycle checkpoint that delays the metaphase/anaphase transition until the spindle is correctly assembled and oriented, and chromosomes are attached to the spindle. (Gene Ontology, GO_0090232)

Genes (12):
AURKB, BIRC5, CDCA8, DYNC1LI1, GEN1, INCENP, MAD1L1, MAD2L1, NDC80, PCID2, TPR, XRCC3

Link: http://amigo.geneontology.org/amigo/term/GO_0090232
